Relations of Homo sapiens LRRC25 in curated interaction databases, through Pathway Commons

LRRC25 interacts with ABCB6 (BioGRID) [PMID 33961781]; ACD (IntAct/BioGRID) [PMID 21044950]; AGPAT4 (IntAct/BioGRID) [PMID 32296183]; AGPAT5 (BioGRID) [PMID 33961781]; AHCTF1 (BioGRID) [PMID 33961781]; ALG11 (BioGRID) [PMID 33961781]; ALG5 (BioGRID) [PMID 33961781]; ANKRD46 (IntAct/BioGRID) [PMID 32296183]; AP1M1 (BioGRID) [PMID 33961781]; AP1M2 (BioGRID) [PMID 33961781]; AP3M1 (BioGRID) [PMID 33961781]; APBB1 (BioGRID) [PMID 33961781]; APOL3 (IntAct/BioGRID) [PMID 32296183]; ARFGEF1 (BioGRID) [PMID 33961781]; ARFGEF2 (BioGRID) [PMID 33961781]; ARID5B (BioGRID) [PMID 33961781]; ATM (BioGRID) [PMID 33961781]; ATP13A1 (BioGRID) [PMID 33961781]; ATP1A3 (BioGRID) [PMID 33961781]; ATP2B2 (BioGRID) [PMID 33961781]; ATP2C1 (BioGRID) [PMID 33961781]; ATP6V0C (IntAct/BioGRID) [PMID 32296183]; ATP6V1H (BioGRID) [PMID 33961781]; ATR (BioGRID) [PMID 33961781]; BMP10 (IntAct/BioGRID) [PMID 32296183].
LRRC25 interacts with BRICD5 (IntAct/BioGRID) [PMID 32296183]; C3orf52 (IntAct/BioGRID) [PMID 32296183]; CD72 (IntAct/BioGRID) [PMID 32296183]; CDC45 (BioGRID) [PMID 33961781]; CENPH (BioGRID) [PMID 33961781]; CETN3 (BioGRID) [PMID 33961781]; CLDN19 (IntAct/BioGRID) [PMID 32296183]; CLEC1A (IntAct/BioGRID) [PMID 32296183]; CLN3 (BioGRID) [PMID 33961781]; CLN6 (IntAct/BioGRID) [PMID 32296183]; CLRN2 (IntAct/BioGRID) [PMID 32296183]; CMTM8 (BioGRID) [PMID 33961781]; CNIH3 (IntAct/BioGRID) [PMID 32296183]; COG2 (BioGRID) [PMID 33961781]; COMMD2 (BioGRID) [PMID 33961781]; COQ5 (BioGRID) [PMID 33961781]; CXCL9 (IntAct/BioGRID) [PMID 32296183]; CYBA (BioGRID) [PMID 33961781]; DAD1 (BioGRID) [PMID 33961781]; DAGLB (BioGRID) [PMID 33961781]; DCP2 (BioGRID) [PMID 33961781]; DEFB121 (IntAct/BioGRID) [PMID 32296183]; DEPDC1 (BioGRID) [PMID 33961781]; DHRS7B (BioGRID) [PMID 33961781]; DMXL2 (BioGRID) [PMID 33961781].
LRRC25 interacts with DNAJC11 (BioGRID) [PMID 33961781]; DNAJC30 (IntAct/BioGRID) [PMID 32296183]; ECSIT (BioGRID) [PMID 33961781]; EDDM3B (IntAct/BioGRID) [PMID 32296183]; ESPL1 (BioGRID) [PMID 33961781]; EXOC3 (BioGRID) [PMID 33961781]; FAM3C (IntAct/BioGRID) [PMID 32296183]; FASTKD5 (BioGRID) [PMID 33961781]; FATE1 (IntAct/BioGRID) [PMID 32296183]; FIRRM (BioGRID) [PMID 33961781]; FLCN (BioGRID) [PMID 33961781]; FPR2 (IntAct/BioGRID) [PMID 32296183]; GATB (BioGRID) [PMID 33961781]; GGCX (BioGRID) [PMID 33961781]; GHITM (BioGRID) [PMID 33961781]; GLT8D1 (BioGRID) [PMID 33961781]; GPAT4 (BioGRID) [PMID 33961781]; GPRC5D (IntAct/BioGRID) [PMID 32296183]; GUF1 (BioGRID) [PMID 33961781]; HARS2 (BioGRID) [PMID 33961781]; HEATR6 (BioGRID) [PMID 33961781]; HIP1R (BioGRID) [PMID 33961781]; ICMT (BioGRID) [PMID 33961781]; INTS2 (BioGRID) [PMID 33961781]; INTS4 (BioGRID) [PMID 33961781].
LRRC25 interacts with INTS5 (BioGRID) [PMID 33961781]; INTS7 (BioGRID) [PMID 33961781]; IP6K1 (BioGRID) [PMID 33961781]; IPO13 (BioGRID) [PMID 33961781]; IQSEC1 (BioGRID) [PMID 33961781]; IRAK1 (BioGRID) [PMID 33961781]; ISG15 (BioGRID) [PMID 29288164]; KCNN4 (BioGRID) [PMID 33961781]; KDELR2 (BioGRID) [PMID 33961781]; KNTC1 (BioGRID) [PMID 33961781]; LGALS3 (BioGRID) [PMID 33961781]; LHFPL5 (IntAct/BioGRID) [PMID 32296183]; LMBRD2 (BioGRID) [PMID 33961781]; LPCAT4 (BioGRID) [PMID 33961781]; LTN1 (BioGRID) [PMID 33961781]; MAL (IntAct/BioGRID) [PMID 32296183]; METTL13 (BioGRID) [PMID 33961781]; METTL9 (BioGRID) [PMID 33961781]; MSMO1 (BioGRID) [PMID 33961781]; MTFP1 (BioGRID) [PMID 33961781]; MTNAP1 (BioGRID) [PMID 33961781]; MTOR (BioGRID) [PMID 33961781]; MTPAP (BioGRID) [PMID 33961781]; NCAPD3 (BioGRID) [PMID 33961781]; NCAPG2 (BioGRID) [PMID 33961781].
LRRC25 interacts with NDUFAF1 (BioGRID) [PMID 33961781]; NF1 (BioGRID) [PMID 33961781]; NFXL1 (BioGRID) [PMID 33961781]; NLRX1 (BioGRID) [PMID 33961781]; NR2F2 (BioGRID) [PMID 33961781]; ODR4 (BioGRID) [PMID 33961781]; OPRM1 (IntAct/BioGRID) [PMID 32296183]; ORC4 (BioGRID) [PMID 33961781]; PEX3 (BioGRID) [PMID 33961781]; PISD (BioGRID) [PMID 33961781]; PKMYT1 (IntAct/BioGRID) [PMID 32296183]; PKN3 (BioGRID) [PMID 33961781]; PNLIPRP1 (IntAct/BioGRID) [PMID 32296183]; POTEF (BioGRID) [PMID 33961781]; PRKDC (BioGRID) [PMID 33961781]; PTDSS2 (BioGRID) [PMID 33961781]; RAB13 (BioGRID) [PMID 33961781]; RAB29 (BioGRID) [PMID 33961781]; RAB35 (BioGRID) [PMID 33961781]; RAB3B (BioGRID) [PMID 33961781]; RHOBTB3 (BioGRID) [PMID 33961781]; RIGI (BioGRID) [PMID 29288164, 31068071]; RPTOR (BioGRID) [PMID 33961781]; SAMD1 (BioGRID) [PMID 33961781]; SCAMP3 (BioGRID) [PMID 33961781].
LRRC25 interacts with SEC22A (IntAct/BioGRID) [PMID 32296183]; SEC61G (IntAct/BioGRID) [PMID 32296183]; SFXN2 (BioGRID) [PMID 33961781]; SFXN3 (BioGRID) [PMID 33961781]; SLC25A12 (BioGRID) [PMID 33961781]; SLC25A13 (BioGRID) [PMID 33961781]; SLC25A14 (BioGRID) [PMID 33961781]; SLC25A15 (BioGRID) [PMID 33961781]; SLC25A19 (BioGRID) [PMID 33961781]; SLC25A20 (BioGRID) [PMID 33961781]; SLC25A29 (BioGRID) [PMID 33961781]; SLC25A30 (BioGRID) [PMID 33961781]; SLC25A4 (BioGRID) [PMID 33961781]; SLC25A40 (BioGRID) [PMID 33961781]; SLC25A6 (BioGRID) [PMID 33961781]; SLC39A3 (BioGRID) [PMID 33961781]; SLC5A6 (BioGRID) [PMID 33961781]; SMC2 (BioGRID) [PMID 33961781]; SMCO4 (IntAct/BioGRID) [PMID 32296183]; SMG7 (BioGRID) [PMID 33961781]; SPNS3 (IntAct/BioGRID) [PMID 32296183]; STARD3 (BioGRID) [PMID 33961781]; TBC1D9 (BioGRID) [PMID 33961781]; TBCD (BioGRID) [PMID 33961781]; TFB2M (BioGRID) [PMID 33961781].
LRRC25 interacts with TGFBRAP1 (BioGRID) [PMID 33961781]; THADA (BioGRID) [PMID 33961781]; TMCO1 (BioGRID) [PMID 33961781]; TMEM120A (IntAct/BioGRID) [PMID 32296183]; TMEM183A (BioGRID) [PMID 33961781]; TMEM201 (IntAct/BioGRID) [PMID 32296183]; TMEM38B (BioGRID) [PMID 33961781]; TNF (IntAct/BioGRID) [PMID 32296183]; TNFAIP2 (BioGRID) [PMID 33961781]; TNPO2 (BioGRID) [PMID 33961781]; TOMM22 (BioGRID) [PMID 33961781]; TRAF3IP3 (IntAct/BioGRID) [PMID 32296183]; TSPAN4 (IntAct/BioGRID) [PMID 32296183]; TTC28 (BioGRID) [PMID 33961781]; TTI2 (BioGRID) [PMID 33961781]; TTK (BioGRID) [PMID 33961781]; TUBA1A (BioGRID) [PMID 33961781]; TUBA1C (BioGRID) [PMID 33961781]; TUBA4A (BioGRID) [PMID 33961781]; TUBB3 (BioGRID) [PMID 33961781]; TUBB8 (BioGRID) [PMID 33961781]; TUBGCP2 (BioGRID) [PMID 33961781]; TUBGCP3 (BioGRID) [PMID 33961781]; UBE3C (BioGRID) [PMID 33961781]; UBE4A (BioGRID) [PMID 33961781].
LRRC25 interacts with VAMP5 (IntAct/BioGRID) [PMID 32296183]; VMP1 (BioGRID) [PMID 33961781]; VPS50 (BioGRID) [PMID 33961781]; VPS51 (BioGRID) [PMID 33961781]; WDFY3 (BioGRID) [PMID 33961781]; XPO7 (BioGRID) [PMID 33961781]; YIPF6 (IntAct/BioGRID) [PMID 32296183]; ZRANB1 (BioGRID) [PMID 35944360].